Disease: spinocerebellar ataxia 40
Species: Rattus norvegicus
Database: Alliance of Genome Resources disease annotations
Description: An autosomal dominant cerebellar ataxia that is characterized by progressive gait abnormalities, dysarthria, tremor and hyporeflexia, has material basis in mutation in the CCDC88C gene.
Identifier: DOID:0050986
Synonyms: SCA40; spinocerebellar ataxia type 40
Parent terms: is a autosomal dominant cerebellar ataxia
Evidence codes: IEA electronic annotation

Associated genes (1):
- Ccdc88c (coiled-coil and HOOK domain protein 88C): implicated via orthology, IEA based on CCDC88C (Hsa)
